# endocardial cushion morphogenesis

Organism: Mus musculus
Source: Gene Ontology annotations
Aspect: biological process
Evidence codes: IEA electronic annotation; IGI genetic interaction; IMP mutant phenotype

The process in which the anatomical structure of the endocardial cushion is generated and organized. The endocardial cushion is a specialized region of mesenchymal cells that will give rise to the heart septa and valves.

Genes annotated directly (19):
- Acvr1 (activin A receptor, type 1): involved in, IEA
- Acvrl1 (activin A receptor, type II-like 1): involved in, IMP PMID:12941632; IEA
- Adamts5 (ADAM metallopeptidase with thrombospondin type 1 motif 5): involved in, IGI with Smad2 PMID:23531444
- Bmp2 (bone morphogenetic protein 2): acts upstream of or within, IMP PMID:16314491 | involved in, IMP PMID:20890042
- Bmpr1a (bone morphogenetic protein receptor, type 1A): involved in, IMP PMID:11854453; IMP PMID:15073157
- Eng (endoglin): involved in, IMP PMID:12941632; IMP (occurs in atrioventricular canal) PMID:19703439
- Hey1 (hairy/enhancer-of-split related with YRPW motif 1): involved in, IGI with Heyl PMID:17303760
- Heyl (hairy/enhancer-of-split related with YRPW motif-like): involved in, IGI with UniProtKB:Q9WV93 PMID:17303760
- Isl1 (ISL1 transcription factor, LIM/homeodomain): involved in, IGI with Ctnnb1 PMID:17519333
- Mdm2 (MDM2 proto-oncogene): acts upstream of or within, IGI with Mdm4 PMID:22821713; IMP PMID:22821713 | involved in, IEA
- Mdm4 (MDM4 regulator of p53): acts upstream of or within, IGI with Mdm2 PMID:22821713 | involved in, IEA
- Nos3 (nitric oxide synthase 3, endothelial cell): involved in, IGI with Notch1 (part of aortic valve morphogenesis) PMID:27107132
- Notch1 (notch 1): involved in, IMP PMID:14701881; IGI with Nos3 (part of aortic valve morphogenesis) PMID:27107132
- Smad2 (SMAD family member 2): involved in, IGI with Adamts5 PMID:23531444
- Sox9 (SRY (sex determining region Y)-box 9): acts upstream of or within, IMP PMID:11951052
- Tbx2 (T-box 2): involved in, IMP PMID:15459098
- Tbx20 (T-box 20): involved in, IMP PMID:15901664
- Tgfb2 (transforming growth factor, beta 2): involved in, IMP PMID:11390347; IMP (occurs in atrioventricular canal) PMID:19161227
- Twist1 (twist basic helix-loop-helix transcription factor 1): acts upstream of or within, IMP PMID:18539270

Further genes annotated to more specific terms (19):
- Snai2 (snail family zinc finger 2)
- Gata5 (GATA binding protein 5)
- Snai1 (snail family zinc finger 1)
- Msx1 (msh homeobox 1)
- Aplnr (apelin receptor)
- Rbpj (recombination signal binding protein for immunoglobulin kappa J region)
- Bmp7 (bone morphogenetic protein 7)
- Smad4 (SMAD family member 4)
- Cplane2 (ciliogenesis and planar polarity effector 2)
- Robo2 (roundabout guidance receptor 2)
- Fgf8 (fibroblast growth factor 8)
- Tbx3 (T-box 3)
- Tgfbr2 (transforming growth factor, beta receptor II)
- Robo1 (roundabout guidance receptor 1)
- Msx2 (msh homeobox 2)
- Bmp5 (bone morphogenetic protein 5)
- Dchs1 (dachsous cadherin related 1)
- Nog (noggin)
- Tmem100 (transmembrane protein 100)

Identifier: GO:0003203
Parent terms: is a mesenchyme morphogenesis; part of heart morphogenesis; part of endocardial cushion development
Child terms with annotated genes: endocardial cushion formation (25); endocardial cushion fusion (5); inferior endocardial cushion morphogenesis (1)
